Gene list: HOTHC
Species: Homo sapiens
Database: Harmonizome dataset DepMap CRISPR Gene Dependency
Description: Anaplastic Thyroid Cancer cell line (Cancer Dependency Map)
Link: https://depmap.org/portal/cell_line/ACH-002041
Set type: cell line
Association: gene-cell line associations by sensitivity of cell line to gene knockdown
Measurement: relative cell proliferation

Genes (181):
UBOX5, PSME4, LUZP4, OR5P3, AGGF1, TRMT11, PINX1, TAGAP, CYB5D1, PCSK7, RASL10B, METTL5, PAPOLA, NR1H3, CUL4B, PHACTR4, BTBD9, SIX2, PEAK1, ARSG, FAM181B, NRAS, LGMN, PTPRJ, ZFAND2A,
MARK4, ITGA10, APOL3, DNAJC21, RECQL, SYT9, SLC31A2, TEDDM1, LAMA5, NHERF2, SERPINA10, CLXN, UVRAG, RHOXF2, DBNDD2, TRH, KIAA1549L, CDK5R2, ESPN, RAB35, TP53TG5, KLHDC4, ABCA10, REV1, PAK2,
ODR4, MRGPRX2, E2F5, COL11A2, RIPOR1, HINT1, MKRN2, EDN3, LMAN1L, DMRTA1, PITHD1, PYY, FOXJ1, ARHGAP10, HYCC1, RHCE, SAMD14, DNAJC19, ZBED2, NAGS, SFXN3, UBE2L6, ACSM1, LIMA1, UNC5C,
NEURL4, CIMIP7, C22orf42, FAM47E, SET, ROM1, TAX1BP3, CCNG1, THAP12, LIN28A, MARCHF11, PTHLH, STEAP1, SPESP1, OR5H6, EIF3K, CACNA1H, CYREN, C4BPA, C3orf18, SPCS1, TSTD2, AGBL4, FAM149B1, RNASE8,
RGS8, KIAA0232, FAM171A2, STARD13, UFSP2, CDH2, ELF5, PLCB1, CCHCR1, MOSPD3, PARD6A, RPL3L, CELA3B, IL25, OR10G2, KRT38, ERI3, C1QTNF8, CLDN12, GLTPD2, SLC44A5, INTS13, COPS7A, LBR, ACSS2,
CXCL11, ADCY7, ASRGL1, CCL20, IL2RB, NKAPD1, MLYCD, TGFBI, UBE3D, EPB41L5, SPECC1L, NAALADL2, KCNK15, ZNF223, OR10Z1, MAPK13, CCDC120, NELL1, FIS1, SHOC2, RPL41, KLRC2, LPP, KLHL35, EIF5B,
COX7A1, KBTBD13, JCHAIN, SEMG2, AHDC1, ZCCHC7, TEX35, PDF, SLC25A46, FAM229B, JUN, FAAH, RNF43, PCDHA10, NRCAM, WNT9B, SPTBN5, ZFX, EIF3L, WDTC1, CLEC18A, FAM162A, IVL, RGPD4, TXNDC2,
CATIP, POTEF, CSRP3, GANC, STH, OR2Z1
